regulation of ERK5 cascade
Xenopus laevis, Gene Ontology annotations

Any process that modulates the frequency, rate or extent of signal transduction mediated by the ERK5 cascade.

Identifier: GO:0070376
Synonyms: regulation of BMK cascade; regulation of BMK signaling pathway; regulation of BMK signalling pathway; regulation of BMK1 cascade; regulation of ERK5 signaling pathway; regulation of MAPK7 cascade
Parent terms: is a regulation of MAPK cascade
Regulates: regulates ERK5 cascade
Aspect: biological process
Evidence codes: IMP mutant phenotype

Genes annotated directly (1):
- fgf13.L (fibroblast growth factor 13 L homeolog): acts upstream of or within, IMP PMID:17584734
